Gene list: Syndromic recessive X-linked ichthyosis ORPHA:281090
Species: Homo sapiens
Database: Enrichr library Orphanet Augmented 2021
Set type: genes associated with a disease
Resource: http://www.orphadata.org/

Genes (101):
SEMA5A, NTN4, SH3RF1, ARHGAP20, ADAMTS5, MGLL, PID1, FMOD, DCAF6, PLXNA2, CD99L2, FAP, ADAM9, GNS, TRAK1, SYNPO, EPAS1, LAMP2, STARD13, NPTN, HTRA1, PPP1R3C, IL1R1, RGL1, STX12,
SSPN, MYOF, DEPP1, CPEB2, RIN2, IL6ST, CTSO, SCARB2, PUDP, C1R, C1S, SECISBP2L, EFEMP1, PRICKLE2, MXRA5, MBNL2, PDCD1LG2, HNMT, HGSNAT, ABLIM3, CCDC149, SEL1L, LNX1, TRAK2, ITFG1,
ARHGAP24, BCL2L2, CAB39L, PLSCR4, LMO7, BDKRB2, CYBRD1, SGMS2, CLIP1, NCEH1, SPATA18, TK2, SRPX2, UBL3, ADGRF5, EFR3A, SVEP1, STAM2, SETD7, IL33, C2CD2, PTGFR, IGFBP3, RCAN1, CHMP3,
BMPR2, ATP8B1, CFH, LMBRD2, STS, NDST1, SESTD1, SMIM14, CDC50A, EFCAB14, POSTN, TBC1D9, IGIP, NIPAL2, MEF2A, PICALM, GASK1B, CD59, RARRES1, CCPG1, SMPDL3A, PCDHGA12, RNASE4, CFB, FAM120A,
DCN
